Disease: photosensitive trichothiodystrophy
Species: Danio rerio
Database: Alliance of Genome Resources disease annotations
Description: A trichothiodystrophy characterized by skin that is extremely sensitive to ultraviolet (UV) rays from sunlight.
Identifier: DOID:2960
Synonyms: photosensitive trichothiodystrophies; sulfur-deficient brittle hair syndrome; Tay syndrome; trichothiodystrophy with congenital ichthyosis; trichothiodystrophy with sun sensitivity; TTD-P
Parent terms: is a trichothiodystrophy; is a photosensitivity disease
Child terms with annotated genes: photosensitive trichothiodystrophy 2 (1); photosensitive trichothiodystrophy 3 (1); photosensitive trichothiodystrophy 1 (1)
Evidence codes: IEA electronic annotation

Associated genes (1):
- ercc2 (ERCC excision repair 2, TFIIH core complex helicase subunit): implicated via orthology, IEA based on Ercc2 (Mmu), RAD3 (Sce), Xpd (Dme)

Further genes annotated to more specific terms (2):
- ercc3 (ERCC excision repair 3, TFIIH core complex helicase subunit)
- gtf2h5 (general transcription factor IIH subunit 5)
